Organism: Homo sapiens
Source: DSigDB
Evidence: PubChem bioassay activity

Targets (2):
- PPARG (peroxisome proliferator activated receptor gamma)
- NFE2L2 (NFE2 like bZIP transcription factor 2): Potency 42.1632 uM

Compound: 2-Aminobiphenyl
